Disease: dysostosis
Species: Homo sapiens
Database: Rat Genome Database disease ontology annotations
Description: A bone development disease that results in defective ossification of bone.
Identifier: DOID:1934
Synonyms: dysostoses
Parent terms: is a bone development disease
Child terms with annotated genes: spondylocostal dysostosis (7); brachydactyly (115); acrofrontofacionasal dysostosis (1); acrofacial dysostosis (4); contractures, pterygia, and spondylocarpotarsal fusion syndrome (4); frontonasal dysplasia 1 (1); Cenani-Lenz syndactyly syndrome (1); Laurin-Sandrow syndrome (1); Klippel-Feil syndrome (8); synostosis (334); acrodysostosis (2); Rubinstein-Taybi syndrome (13); focal dermal hypoplasia (4); orofaciodigital syndrome (22); Diaphanospondylodysostosis (1); Humerofemoral Hypoplasia with Radiotibial Ray Deficiency (1); Cousin Syndrome (1); DYSOSTOSIS MULTIPLEX, AIN-NAZ TYPE (1); Short-Rib Thoracic Dysplasia 22 without Polydactyly (1)
Further genes annotated only to more specific terms: 447
Evidence codes: EXP inferred from experiment; IAGP association of genotype and phenotype; ISS sequence or structural similarity

Genes annotated directly (4):
- DLL3 (delta like canonical Notch ligand 3): IAGP PMID:10742114
- EFNB1 (ephrin B1): IAGP PMID:15124102
- KIF3A (kinesin family member 3A): ISS from MouseDO
- ACTB (actin beta): EXP from CTD PMID:16685646
